Methylphenobarbital
Homo sapiens, Harmonizome dataset DrugBank Drug Targets

Link: http://www.drugbank.ca/drugs/DB00849
Set type: drug
Association: protein-drug associations by manual literature curation
Measurement: association by literature curation

Genes (11):
- CHRNA4 (cholinergic receptor nicotinic alpha 4 subunit)
- CHRNA7 (cholinergic receptor nicotinic alpha 7 subunit)
- CYP2B6 (cytochrome P450 family 2 subfamily B member 6)
- GABRA1 (gamma-aminobutyric acid type A receptor subunit alpha1)
- GABRA2 (gamma-aminobutyric acid type A receptor subunit alpha2)
- GABRA3 (gamma-aminobutyric acid type A receptor subunit alpha3)
- GABRA4 (gamma-aminobutyric acid type A receptor subunit alpha4)
- GABRA5 (gamma-aminobutyric acid type A receptor subunit alpha5)
- GABRA6 (gamma-aminobutyric acid type A receptor subunit alpha6)
- GRIA2 (glutamate ionotropic receptor AMPA type subunit 2)
- GRIK2 (glutamate ionotropic receptor kainate type subunit 2)
